Organism: Homo sapiens
Source: Probes & Drugs

Targets (4):
- CHRNB2 (cholinergic receptor nicotinic beta 2 subunit): biochemical pActivity 8.1
- CHRNA7 (cholinergic receptor nicotinic alpha 7 subunit): biochemical pActivity 8.1
- CHRNA4 (cholinergic receptor nicotinic alpha 4 subunit): biochemical pActivity 8.1
- CHRNA3 (cholinergic receptor nicotinic alpha 3 subunit): biochemical pActivity 8.1; cellular pActivity 9.3

Compound: GCCSNPVCHLEHSNLC*
